# vesicle organization (GO:0016050)

Organism: Saccharomyces cerevisiae
Source: YeastEnrichr library GO Biological Process 2018
Set type: genes annotated to a Gene Ontology biological process

Genes (57):
- KXD1 (Kxd1p)
- VPS5 (sorting nexin 1)
- PEP3 (tethering complex subunit PEP3)
- ATG21 (Atg21p)
- SEC28 (coatomer subunit epsilon)
- SFT1 (Sft1p)
- SEC4 (Rab family GTPase SEC4)
- DFP1 (DUP240 family protein)
- YKT6 (palmitoyltransferase YKT6)
- BLS1 (Bls1p)
- KTD1 (DUP240 family protein)
- PEP5 (tethering complex subunit PEP5)
- LSB6 (1-phosphatidylinositol 4-kinase LSB6)
- DFP2 (DUP240 family protein)
- VAC8 (protein anchor VAC8)
- DFP3 (DUP240 family protein)
- SSO1 (syntaxin)
- UBC1 (E2 ubiquitin-conjugating protein UBC1)
- TLG1 (Tlg1p)
- BLI1 (Bli1p)
- PEP7 (phosphatidylinositol-3-phosphate binding protein)
- GEA2 (Arf family guanine nucleotide exchange factor GEA2)
- TLG2 (t-SNARE syntaxin TLG2)
- SYN8 (syntaxin)
- MST28 (DUP240 family protein MST28)
- MST27 (DUP240 family protein MST27)
- SYS1 (Sys1p)
- SNC1 (SNAP receptor SNC1)
- ATG27 (Atg27p)
- PRM9 (pheromone-regulated DUP240 family protein PRM9)
- VAM7 (Vam7p)
- VTI1 (v-SNARE protein VTI1)
- VAM3 (SNAP receptor VAM3)
- SEC9 (Sec9p)
- GOS1 (Gos1p)
- VPS51 (Vps51p)
- EMP24 (Emp24p)
- PEP12 (SNAP receptor PEP12)
- SPO20 (Spo20p)
- PRM8 (pheromone-regulated DUP240 family protein PRM8)
- SSO2 (syntaxin)
- BOS1 (Bos1p)
- SNN1 (Snn1p)
- CNL1 (Cnl1p)
- VAB2 (Vab2p)
- BET1 (Bet1p)
- TRS85 (Trs85p)
- BST1 (Bst1p)
- SEC22 (SNAP receptor SEC22)
- SED5 (t-SNARE syntaxin)
- UIP3 (DUP240 family protein UIP3)
- ATG13 (serine/threonine protein kinase regulatory subunit ATG13)
- DFP4 (DUP240 family protein)
- NYV1 (Nyv1p)
- SNC2 (SNAP receptor SNC2)
- SAR1 (Arf family GTPase SAR1)
- ATG19 (Atg19p)
